ZAP1 (Zap1p)
Saccharomyces cerevisiae, TFLink, small- and large-scale evidence

Targets (441):
AAC3, AAD16, AAH1, ACE2, ACT1, ADD37, ADE17, ADH1, ADH2, ADH3, ADH4, ADH5, ADH6, ADH7, AGA2, AGX1, AIM22, AIM36, AIM7, AKR2, ALD2, ALD3, ALD5, ALD6, ALE1,
ALF1, ALG13, ALT1, AMS1, ARE2, ARG4, ARG7, ARO1, ARO2, ARO80, ARO9, ASF2, ASK10, ATG1, ATG14, ATG17, ATG19, ATG32, ATG39, ATG41, ATG9, ATP18, ATP19, AUS1, BAG7,
BAT2, BDF2, BDH1, BDS1, BET2, BMT5, BNA1, BNA5, BUB1, BUD19, BUD9, BYE1, CAD1, CDC13, CDC19, CDC36, CDC50, CHA1, CIN8, CKI1, CLG1, CLN3, COS1, COS2, COS3,
COS4, COS6, COS8, COX11, COX15, COX17, COY1, CPA1, CPA2, CPS1, CTI6, CTP1, CTT1, CUS1, CWP1, CYC1, CYR1, DBP2, DBP3, DBP7, DCG1, DCI1, DDR2, DED81, DER1,
DIA2, DIC1, DIP2, DNF3, DOT6, DPP1, DRS2, DSE4, EAF7, EBP2, EGD2, EKI1, EMP70, ENO1, ENO2, ERG6, ERO1, EST3, ETR1, EUG1, FAS2, FDH1, FET4, FMC1, FMO1,
FUS3, FYV7, GAL10, GAL2, GAS3, GCD10, GCD11, GFA1, GGC1, GIS2, GIS4, GND2, GPG1, GPI17, GPX2, GRE2, GSC2, GSY2, GTS1, HCH1, HDA2, HEM13, HMLALPHA1, HMLALPHA2, HMRA1,
HMS1, HNT1, HOS2, HPF1, HSC82, HSP12, HSP26, HSP33, HSP82, HTS1, HXT1, HXT11, HXT12, HXT13, HXT15, HXT2, HXT8, IBD2, ICL1, ICS2, ICY1, IDH1, IES5, IES6, IFH1,
ILV3, ILV5, IMG2, IML2, IMP3, INO1, INO4, IPI3, IRC3, ISU1, ITC1, IZH1, IZH2, KAR2, KNH1, KTR2, LAM1, LAP3, LEE1, LEU1, LEU2, LEU4, LHS1, LIP2, LIP5,
LSM12, LST4, LTE1, MAL32, MATALPHA1, MATALPHA2, MBA1, MBF1, MCD4, MCH4, MCM7, MDM31, MDM35, MET10, MET13, MET14, MET30, MET5, MET6, MF(ALPHA)1, MGS1, MLF3, MMF1, MNS1, MNT2,
MOH1, MPC3, MPD1, MPP6, MRP13, MRP49, MRPL20, MRPL25, MRPL31, MRPL39, MRPL6, MRPL8, MRPS35, MRPS5, MRS3, MRX11, MSR1, MTC4, MTQ2, MUP1, MUS81, MYO4, NCE103, NFT1, NOP4,
NRG2, NSE3, NTE1, NUP192, OAR1, OLE1, OPI3, OPT2, ORC1, OXP1, PAH1, PAM16, PAM18, PAU10, PAU21, PAU3, PAU6, PCH2, PCS60, PDC1, PDC6, PDH1, PEP4, PET20, PEX27,
PGA1, PGC1, PGM2, PGS1, PHM7, PHO3, PHO5, PHO89, PIB2, PIG2, PIR3, PIS1, PMA1, PMA2, POL3, POR1, POX1, PPT2, PRB1, PRC1, PRE10, PRM5, PRP38, PRP39, PRX1,
PRY1, PST1, PTC5, PTC6, PTR2, PUT4, PYC1, RAD2, RAD27, RDI1, REC104, REF2, RFU1, RGI2, RIB4, RIF2, RKM5, RMI1, RPC10, RPC11, RPF2, RPL1B, RPL31A, RPL43B, RPN2,
RPS29A, RRN3, RRP12, RRP3, RRP5, RRT1, RSM18, RSM26, RTC4, RTR2, SAC6, SAM3, SAP30, SCO1, SCP160, SCW4, SDH7, SED1, SEG1, SET6, SIL1, SIP5, SIT1, SKG3, SKI3,
SMA2, SMF3, SMP1, SNO2, SNU114, SOD1, SOL4, SOP4, SPB1, SPE3, SPL2, SPP2, SQT1, SRO9, SSA3, SSN2, STI1, STR2, STV1, SUC2, SUN4, SWD1, SWF1, SWI1, TAD1,
TAD2, TAT1, TDA4, TDH1, TEX1, TFC3, TFG2, TGL2, THR4, TIM23, TIM8, TIR3, TIS11, TKL2, TOD6, TOM20, TOS1, TOS8, TPO5, TRP4, TRS20, TSA1, TSC11, TYW1, UBI4,
UBP7, UBX6, UFO1, UPC2, UPS2, URA10, URA3, URH1, URM1, USB1, UTH1, VEL1, VHC1, VPS1, WSS1, XBP1, XYL2, YCK2, YDJ1, YEH2, YET2, YGP1, YHB1, YKE2, YML6,
YNK1, YOX1, YPI1, YRF1-3, YRF1-4, YRF1-7, YSW1, ZAP1, ZIP1, ZPS1, ZRC1, ZRG17, ZRG8, ZRT1, ZRT2, ZRT3
